Organism: Saccharomyces cerevisiae S288C
Source: Gene Ontology annotations
Aspect: molecular function
Evidence codes: IBA biological aspect of ancestor; IDA direct assay; IEA electronic annotation; IMP mutant phenotype

Genes annotated directly (5):
- CRN1 (coronin): enables, IDA PMID:12499356; IDA PMID:39826693; IMP PMID:39826693
- LDB17 (Ldb17p): enables, IBA
- AIM7 (Aim7p): enables, IDA PMID:23727094; IEA; IBA
- LAS17 (actin-binding protein LAS17): enables, IDA PMID:10322115; IEA
- PAN1 (actin cytoskeleton-regulatory complex protein PAN1): enables, IDA PMID:11433303

GO term: Arp2/3 complex binding
Binding to an Arp2/3 complex, a protein complex that contains two actin-related proteins, Arp2 and Arp3, and five novel proteins (ARPC1-5).
Identifier: GO:0071933
Parent terms: is a protein-containing complex binding
